Retinal Depigmentation
Homo sapiens, Harmonizome dataset DisGeNET Gene-Phenotype Associations

Link: https://www.disgenet.org/browser/0/1/0/C0151891
Set type: phenotype
Association: gene-phenotype associations curated from genetic association studies
Measurement: genetic association by data aggregation from genome-wide association and other genetic association studies

Genes (19):
- EDNRB (endothelin receptor type B)
- MITF (melanocyte inducing transcription factor)
- SLC25A15 (solute carrier family 25 member 15)
- BLOC1S6 (biogenesis of lysosomal organelles complex 1 subunit 6)
- CACNA1F (calcium voltage-gated channel subunit alpha1 F)
- SOX10 (SRY-box transcription factor 10)
- EPG5 (ectopic P-granules 5 autophagy tethering factor)
- MC1R (melanocortin 1 receptor)
- COL4A1 (collagen type IV alpha 1 chain)
- PRPF8 (pre-mRNA processing factor 8)
- CNTNAP1 (contactin associated protein 1)
- KIF7 (kinesin family member 7)
- TYR (tyrosinase)
- OCA2 (OCA2 melanosomal transmembrane protein)
- AFG2A (AAA ATPase AFG2A)
- SEPSECS (Sep (O-phosphoserine) tRNA:Sec (selenocysteine) tRNA synthase)
- ADGRV1 (adhesion G protein-coupled receptor V1)
- SLC45A2 (solute carrier family 45 member 2)
- PAX3 (paired box 3)
